G0 to G1 transition
Rattus norvegicus, Gene Ontology annotations

The mitotic cell cycle phase transition whose occurrence commits the cell from the G0 quiescent state to the G1 phase. Under certain conditions, cells exit the cell cycle during G1 and remain in the G0 state as nongrowing, non-dividing (quiescent) cells. Appropriate stimulation of such cells induces them to return to G1 and resume growth and division. The G0 to G1 transition is accompanied by many changes in the program of gene expression.

Identifier: GO:0045023
Parent terms: is a cell cycle process
Aspect: biological process
Evidence codes: IEP expression pattern; ISO sequence orthology

Genes annotated directly (3):
- Lin37 (lin-37 DREAM MuvB core complex component): acts upstream of or within, ISO
- Myc (MYC proto-oncogene, bHLH transcription factor): involved in, IEP PMID:23119170
- Ccnc (cyclin C): involved in, ISO
